GO term: positive regulation of vascular endothelial cell proliferation
Species: Sus scrofa
Database: Gene Ontology annotations
Description: Any process that activates or increases the frequency, rate or extent of vascular endothelial cell proliferation.
Identifier: GO:1905564
Synonyms: up regulation of vascular endothelial cell proliferation; up-regulation of vascular endothelial cell proliferation; upregulation of vascular endothelial cell proliferation
Parent terms: is a positive regulation of endothelial cell proliferation; is a regulation of vascular endothelial cell proliferation
Regulates: positively regulates vascular endothelial cell proliferation
Aspect: biological process
Evidence codes: IEA electronic annotation

Genes annotated directly: involved in, IEA (8):
- ADAM17 (ADAM metallopeptidase domain 17)
- AKT3 (AKT serine/threonine kinase 3)
- APLN (apelin)
- FGFR1 (fibroblast growth factor receptor 1)
- MDK (midkine)
- PLCG1 (phospholipase C gamma 1)
- SIRT6 (sirtuin 6)
- SP1 (Sp1 transcription factor)
